# Artery cell, Embryo

Organism: Mus musculus
Source: CellMarker 2.0
Tissue: Embryo
Condition: normal

Marker genes (3):
- Cd44 (CD44 antigen): experiment (PMID 34525376)
- Cxcr4 (C-X-C motif chemokine receptor 4): experiment (PMID 34525376)
- Dll4 (delta like canonical Notch ligand 4): experiment (PMID 34525376)

Cell Ontology: CL:1001045
Papers: Multipotent progenitors and hematopoietic stem cells arise independently from hemogenic endothelium in the mouse embryo. Cell reports 2021 (PMID 34525376)
